Organism: Rattus norvegicus
Source: Alliance of Genome Resources disease annotations
Evidence codes: IEA electronic annotation; IEP expression pattern

Associated genes (3):
- Cd163 (CD163 molecule): marker via orthology, IEA based on CD163 (Hsa)
- Ifng (interferon gamma): marker via orthology, IEA based on IFNG (Hsa)
- Pde4a (phosphodiesterase 4A): marker, IEP PMID:17397885

Disease: brucellosis
A primary bacterial infectious disease that is caused by the bacteria of the genus Brucella, when humans come in contact with contaminated animals or animal products or ingestion of infected food products. The disease has symptom fever, has symptom sweat, has symptom headache, has symptom back pain, has symptom physical weakness, has symptom joint pain and has symptom fatigue.
Identifier: DOID:11077
Synonyms: brucelloses; Cyprus fever; Cyprus fevers; Malta fever; Maltese fever; pulmonary brucelloses
Parent terms: is a primary bacterial infectious disease; is a Gram-Negative Bacterial Infections
